microRNA set: regulation of extracellular matrix organization (GO:1903053)
Species: Homo sapiens
Database: miEAA, GO Annotations indirect mature

microRNAs (60):
hsa-miR-4768-5p, hsa-miR-6794-3p, hsa-miR-483-3p, hsa-miR-6778-3p, hsa-miR-6791-3p, hsa-miR-8063, hsa-miR-4668-5p, hsa-miR-3617-5p, hsa-miR-499a-5p, hsa-miR-208b-3p, hsa-miR-424-5p, hsa-miR-15b-5p, hsa-miR-641, hsa-miR-34a-3p, hsa-miR-141-3p, hsa-miR-5591-5p, hsa-miR-6726-5p, hsa-miR-6829-3p, hsa-miR-107, hsa-miR-582-3p, hsa-miR-1260a, hsa-miR-205-5p, hsa-miR-3148, hsa-miR-124-3p, hsa-miR-16-5p,
hsa-miR-920, hsa-miR-497-5p, hsa-miR-520f-5p, hsa-miR-6837-3p, hsa-miR-6747-3p, hsa-miR-6838-5p, hsa-miR-15a-5p, hsa-miR-2278, hsa-miR-6501-3p, hsa-miR-200a-3p, hsa-miR-208a-3p, hsa-miR-34c-3p, hsa-miR-195-5p, hsa-miR-1292-5p, hsa-miR-34a-5p, hsa-miR-6809-3p, hsa-miR-4779, hsa-miR-4300, hsa-miR-374a-3p, hsa-miR-4684-5p, hsa-miR-103a-3p, hsa-miR-1224-3p, hsa-miR-6833-3p, hsa-miR-34b-5p, hsa-miR-188-3p,
hsa-miR-151b, hsa-miR-1246, hsa-miR-151a-5p, hsa-miR-335-5p, hsa-miR-1260b, hsa-miR-4496, hsa-miR-6836-3p, hsa-miR-7160-3p, hsa-miR-3156-3p, hsa-miR-4487
